Organism: Mus musculus
Source: Enrichr library MGI Mammalian Phenotype Level 4 2024
Set type: genes associated with a phenotype
Resource: http://www.informatics.jax.org/

Genes (112):
- Abl1 (Abl proto-oncogene 1, non-receptor tyrosine kinase)
- Agtpbp1 (ATP/GTP binding protein 1)
- Ahr (aryl-hydrocarbon receptor)
- Akap13 (A kinase anchor protein 13)
- Amer1 (APC membrane recruitment 1)
- Ap1b1 (adaptor protein complex AP-1, beta 1 subunit)
- Arhgap1 (Rho GTPase activating protein 1)
- Arid5b (AT-rich interaction domain 5B)
- Bach2 (BTB and CNC homology, basic leucine zipper transcription factor 2)
- Bag3 (BCL2-associated athanogene 3)
- Bag4 (BCL2-associated athanogene 4)
- Bcl6 (B cell leukemia/lymphoma 6)
- Blnk (B cell linker)
- Brca2 (breast cancer 2, early onset)
- Btk (Bruton agammaglobulinemia tyrosine kinase)
- C1ORF127
- Cacybp (calcyclin binding protein)
- Ccdc39 (coiled-coil domain containing 39)
- Cd3g (CD3 antigen, gamma polypeptide)
- Cdk6 (cyclin dependent kinase 6)
- Cdkn1b (cyclin dependent kinase inhibitor 1B)
- Cfc1 (cryptic, EGF-CFC family member 1)
- Chtop (chromatin target of PRMT1)
- Col10a1 (collagen, type X, alpha 1)
- Cys1 (cystin 1)
- Daw1 (dynein assembly factor with WDR repeat domains 1)
- Dcun1d1 (defective in cullin neddylation 1 domain containing 1)
- Dnah11 (dynein, axonemal, heavy chain 11)
- Dnai1 (dynein axonemal intermediate chain 1)
- Dnajc11 (DnaJ heat shock protein family (Hsp40) member C11)
- Dock2 (dedicator of cyto-kinesis 2)
- Elavl1 (ELAV like RNA binding protein 1)
- Ercc1 (excision repair cross-complementing rodent repair deficiency, complementation group 1)
- Esr2 (estrogen receptor 2 (beta))
- Ewsr1 (Ewing sarcoma breakpoint region 1)
- Fgf23 (fibroblast growth factor 23)
- Fgf7 (fibroblast growth factor 7)
- Fig4 (FIG4 phosphoinositide 5-phosphatase)
- Flt3l (FMS-like tyrosine kinase 3 ligand)
- Foxn1 (forkhead box N1)
- Fubp1 (far upstream element (FUSE) binding protein 1)
- Hax1 (HCLS1 associated X-1)
- Hoxa9 (homeobox A9)
- Hoxb4 (homeobox B4)
- Ifngr1 (interferon gamma receptor 1)
- Igf2bp1 (insulin-like growth factor 2 mRNA binding protein 1)
- Igkc (immunoglobulin kappa constant)
- Igll1 (immunoglobulin lambda-like polypeptide 1)
- Il2rg (interleukin 2 receptor, gamma chain)
- Il31ra (interleukin 31 receptor A)
- Il7 (interleukin 7)
- Il7r (interleukin 7 receptor)
- Ing5 (inhibitor of growth family, member 5)
- Invs (inversin)
- Jak3 (Janus kinase 3)
- Jarid2 (jumonji and AT-rich interaction domain containing 2)
- Kat6a (K(lysine) acetyltransferase 6A)
- Kit (Kit proto-oncogene receptor tyrosine kinase)
- Klhl6 (kelch-like 6)
- Kmt2e (lysine (K)-specific methyltransferase 2E)
- Lbr (lamin B receptor)
- Lyn (Lyn proto-oncogene, Src family tyrosine kinase)
- Mdm2 (MDM2 proto-oncogene)
- Megf8 (multiple EGF-like-domains 8)
- Msi2 (musashi RNA-binding protein 2)
- Mybl1 (Myb proto-oncogene like 1)
- Nedd9 (neural precursor cell expressed, developmentally down-regulated gene 9)
- Nfat5 (nuclear factor of activated T cells 5)
- Nfkb2 (nuclear factor of kappa light polypeptide gene enhancer in B cells 2, p49/p100)
- Nkx2-5 (NK2 homeobox 5)
- Nlk (nemo like kinase)
- Nodal (nodal growth differentiation factor)
- Myc (Myc proto-oncogene, bHLH transcription factor)
- Odad2 (outer dynein arm docking complex subunit 2)
- Odad3 (outer dynein arm docking complex subunit 3)
- Pbx1 (pre B cell leukemia homeobox 1)
- Pclaf (PCNA clamp associated factor)
- Pdia6 (protein disulfide isomerase associated 6)
- Pfdn1 (prefoldin 1)
- Pik3cd (phosphatidylinositol-4,5-bisphosphate 3-kinase catalytic subunit delta)
- Pikfyve (phosphoinositide kinase, FYVE type zinc finger containing)
- Pitx2 (paired-like homeodomain transcription factor 2)
- Pou2af1 (POU domain, class 2, associating factor 1)
- Ppp1r18 (protein phosphatase 1, regulatory subunit 18)
- Prkdc (protein kinase, DNA activated, catalytic polypeptide)
- Psph (phosphoserine phosphatase)
- Qsox1 (quiescin Q6 sulfhydryl oxidase 1)
- Rabl3 (RAB, member RAS oncogene family-like 3)
- Rag1 (recombination activating 1)
- Rag2 (recombination activating gene 2)
- Rassf2 (Ras association (RalGDS/AF-6) domain family member 2)
- Rassf5 (Ras association (RalGDS/AF-6) domain family member 5)
- Rhoh (ras homolog family member H)
- Rpgrip1l (Rpgrip1-like)
- Rps27l (ribosomal protein S27-like)
- Rras2 (RAS oncogene related 2)
- Sgpl1 (sphingosine phosphate lyase 1)
- Sinhcaf (SIN3-HDAC complex associated factor)
- Sirt6 (sirtuin 6)
- Slc25a46 (solute carrier family 25, member 46)
- Smad3 (SMAD family member 3)
- Sp4 (trans-acting transcription factor 4)
- Tbc1d32 (TBC1 domain family, member 32)
- Tk1 (thymidine kinase 1)
- Tle4 (transducin-like enhancer of split 4)
- Tnfsf13b (tumor necrosis factor (ligand) superfamily, member 13b)
- Traf3 (TNF receptor-associated factor 3)
- Trp53 (transformation related protein 53)
- Xrcc5 (X-ray repair complementing 5)
- Xrcc6 (X-ray repair cross complementing 6)
- Zfpm1 (zinc finger protein, multitype 1)
- Zic3 (zinc finger protein of the cerebellum 3)

Gene set: Spleen Hypoplasia MP:0000694
